Organism: Homo sapiens
Source: Gene Ontology annotations
Aspect: biological process
Evidence codes: IDA direct assay; IEA electronic annotation; ISS sequence or structural similarity

Genes annotated directly (3):
- AGR2 (anterior gradient 2, protein disulphide isomerase family member): involved in, IDA PMID:23220234
- BOK (BCL2 family apoptosis regulator BOK): involved in, ISS; IEA
- TMEM33 (transmembrane protein 33): involved in, IDA PMID:26268696

GO term: positive regulation of PERK-mediated unfolded protein response
Any process that activates or increases the frequency, rate or extent of the PERK-mediated unfolded protein response.
Identifier: GO:1903899
Synonyms: positive regulation of endoplasmic reticulum unfolded protein response; PERK signaling; positive regulation of PERK branch of UPR; positive regulation of PKR-like ER kinase signal transduction; positive regulation of UPR signaling by PERK stress sensor; up regulation of endoplasmic reticulum unfolded protein response; PERK signaling; up regulation of PERK branch of UPR
Parent terms: is a positive regulation of endoplasmic reticulum unfolded protein response; is a regulation of PERK-mediated unfolded protein response
Regulates: positively regulates PERK-mediated unfolded protein response
